Set: Titi monkey adenovirus ECC-2011 DBP
Species: Homo sapiens
Database: Enrichr library Virus-Host PPI P-HIPSTer 2020
Set type: human proteins that interact, or are predicted to interact, with a virus or viral protein
Resource: http://phipster.org/

Genes (24):
- APP (amyloid beta precursor protein)
- BAG3 (BAG cochaperone 3)
- CDK2 (cyclin dependent kinase 2)
- CTNNB1 (catenin beta 1)
- EZR (ezrin)
- FN1 (fibronectin 1)
- GRB2 (growth factor receptor bound protein 2)
- HLA-C (major histocompatibility complex, class I, C)
- HSPA4 (heat shock protein family A (Hsp70) member 4)
- MSN (moesin)
- SFN (stratifin)
- SRC (SRC proto-oncogene, non-receptor tyrosine kinase)
- STAT1 (signal transducer and activator of transcription 1)
- TRIB3 (tribbles pseudokinase 3)
- TUBA1B (tubulin alpha 1b)
- TUBB (tubulin beta class I)
- UBC (ubiquitin C)
- UBD (ubiquitin like modifier D)
- YWHAB (tyrosine 3-monooxygenase/tryptophan 5-monooxygenase activation protein beta)
- YWHAE (tyrosine 3-monooxygenase/tryptophan 5-monooxygenase activation protein epsilon)
- YWHAG (tyrosine 3-monooxygenase/tryptophan 5-monooxygenase activation protein gamma)
- YWHAH (tyrosine 3-monooxygenase/tryptophan 5-monooxygenase activation protein eta)
- YWHAQ (tyrosine 3-monooxygenase/tryptophan 5-monooxygenase activation protein theta)
- YWHAZ (tyrosine 3-monooxygenase/tryptophan 5-monooxygenase activation protein zeta)
